GO term: bronchiole development
Species: Gallus gallus
Database: Gene Ontology annotations
Description: The biological process whose specific outcome is the progression of a bronchiole from an initial condition to its mature state. This process begins with the formation of the bronchiole and ends with the mature structure. A bronchiole is the first airway branch that no longer contains cartilage; it is a branch of the bronchi.
Identifier: GO:0060435
Parent terms: is a respiratory tube development; part of lung development
Aspect: biological process
Evidence codes: ISS sequence or structural similarity

Genes annotated directly (1):
- TCF21 (transcription factor 21): involved in, ISS
